Cell type: Mesenchymal cell, Brain, Glioblastoma
Species: Homo sapiens
Database: CellMarker 2.0
Cell Ontology: CL:0008019
Papers: The Phenotypes of Proliferating Glioblastoma Cells Reside on a Single Axis of Variation. Cancer discovery 2019 (PMID 31554641) | Immune landscapes associated with different glioblastoma molecular subtypes. Acta neuropathologica communications 2019 (PMID 31815646) | miR-504 modulates the stemness and mesenchymal transition of glioma stem cells and their interaction with microglia via delivery by extracellular vesicles. Cell death & disease 2020 (PMID 33093452)
Tissue: Brain
Condition: Glioblastoma

Marker genes (9):
- CCL2 (C-C motif chemokine ligand 2): experiment (PMID 31554641)
- CCN2 (cellular communication network factor 2): reported as CTGF; experiment (PMID 33093452)
- CHI3L1 (chitinase 3 like 1): reported as YKL40; experiment (PMID 31815646)
- CSF1 (colony stimulating factor 1): experiment (PMID 31554641)
- CXCL2 (C-X-C motif chemokine ligand 2): experiment (PMID 31554641)
- HIF1A (hypoxia inducible factor 1 subunit alpha): experiment (PMID 31554641)
- MET (MET proto-oncogene, receptor tyrosine kinase): experiment (PMID 31815646)
- RUNX1 (RUNX family transcription factor 1): experiment (PMID 33093452)
- ZEB2 (zinc finger E-box binding homeobox 2): experiment (PMID 33093452)
